outward rectifier potassium channel activity
Caenorhabditis elegans, Gene Ontology annotations

Enables the transmembrane transfer of a potassium ion by an outwardly-rectifying voltage-gated channel. An outwardly rectifying current-voltage relation is one where at any given driving force the outward flow of K+ ions exceeds the inward flow for the opposite driving force.

Identifier: GO:0015271
Parent terms: is a voltage-gated potassium channel activity
Child terms with annotated genes: A-type (transient outward) potassium channel activity (1)
Aspect: molecular function
Evidence codes: IBA biological aspect of ancestor; IDA direct assay; ISS sequence or structural similarity

Genes annotated directly (3):
- slo-2 (RCK N-terminal domain-containing protein): enables, IDA PMID:10903569; IBA
- twk-18 (TWiK family of potassium channels protein 18): enables, IDA PMID:11027209; IBA; ISS PMID:11027209
- unc-58 (Potassium channel domain-containing protein;Uncoordinated protein 58): enables, IDA PMID:11027209; IBA

Genes annotated directly: enables, IBA (46):
B0310.1 egl-23 kqt-2 kqt-3 sup-9 twk-1 twk-10 twk-11 twk-12 twk-13 twk-14 twk-16 twk-2 twk-21 twk-22 twk-23 twk-24 twk-25 twk-26 twk-28 twk-29 twk-3 twk-30 twk-31 twk-32
twk-33 twk-34 twk-35 twk-36 twk-37 twk-39 twk-4 twk-40 twk-42 twk-43 twk-44 twk-45 twk-46 twk-47 twk-48 twk-49 twk-5 twk-6 twk-7 twk-8 twk-9

Further genes annotated to more specific terms (1):
shl-1
